DOV13
Homo sapiens, Harmonizome dataset CCLE Cell Line Gene CNV Profiles

Ovarian carcinoma cell line. (BRENDA Tissue and Enzyme Source Ontology, BTO_0003638)

Set type: cell line
Association: gene-cell line associations by copy number variation of gene across cell lines
Measurement: copy number variation by microarray

High copy number (1098):
SLC35F1, ACOT11, DNAH14, MORC4, TMSB15B, UTP18, GNAQ, CNTNAP3, YTHDC1, PLEKHG1, TLE4, APOBEC3A_B, HSPA5, COMMD6, FMN2, GAPVD1, CBR3-AS1, CNTNAP2, PACRG, FYN, KDM3B, MBTD1, ADAMTS7P1, GOLGA6L10, KLK15,
OR7E156P, KIAA1217, ABRAXAS2, LOC642423, PCDH9-AS2, PCDH9-AS3, TARS3, MCTP2, MYCBP2, TSNAX-DISC1, DISC1, PATJ, PCSK6, SNORD99, SNORA61, SNHG12, SNORA16A, SNORA44, TM2D3, RAB42, RNU11, TRNAU1AP, TAF12, SNHG3, RCC1,
GMEB1, PHACTR4, TMEM200B, MECR, YTHDF2, SRSF4, PTPRU, EPB41, TTC28, PTCH1, ZNF732, APOL6, BOK-AS1, ZMYM1, OPRD1, SH3GLB1, RAF1, SERINC2, CLCA3P, LY75, LY75-CD302, CDC73, SLC10A6, PTPN13, UBE2Q2P2,
MAPKAP1, MATN1-AS1, MATN1, MIR4420, LAPTM5, LDC1P, LINC01226, SRGAP2B, VPS53, LMCD1-AS1, PEF1, COL16A1, FABP3, PBX3, FAM229A, MARCKSL1, TSSK3, BSDC1, BRAF, MIR3605, TRIM62, NHSL3, ZNF362, YARS1, ZBTB8B,
AK2, HPCA, TMEM54, TSLIG1, SYNC, FNDC5, AZIN2, S100PBP, RBBP4, ZBTB8A, PCDH9, MIR4254, TAS2R39, HDAC1, LCK, TMEM39B, KPNA6, KHDRBS1, ADGRB2, NRG2, EDRF1, SFMBT1, NKAIN1, PHC2, ZSCAN20,
SDC3, DCDC2B, CCDC28B, EIF3I, IQCC, FAM167B, TMEM234, MTMR9LP, TXLNA, H3-3A, STUM, SDE2, LEFTY2, ACBD3, MIXL1, PARP1, SRP9, TMEM63A, LEFTY1, PYCR2, LINC00348, TINAGL1, HCRTR1, ZCCHC17, ESRRG,
KDELR3, DMC1, DDX17, KCNJ4, RNF19B, LOC401134, PTP4A2, SNRNP40, EDNRB, SNORD103C, SNORD103B, SNORD103A, TAF5L, URB2, ABCB10, PSEN2, COQ8A, CDC42BPA, LIN9, TCTN2, LINC00331, ITPKB, CSMD2, MIR3665, SCEL,
SLAIN1, LINC00446, SPOCD1, OTOA, CHIA, NOL4, TPGS2, PUM1, RNF187, ACTA1, NUP133, SPHAR, RAB4A, H2BC26, H2AC25, MIR4666A, JMJD4, ZNF847P, LOC100130093, WNT9A, SNAP47, MIR5008, GJC2, PRSS38, IBA57,
GUK1, ZNF678, C1orf35, MIR3620, MRPL55, WNT3A, ARF1, IRS4, TMEM184B, CSNK1E, SLIT3, NDFIP2-AS1, RBM26-AS1, LINC00550, ATXN8OS, POU4F1, OBI1, ENAH, THSD4, DUSP5P1, TRIM17, H3-4, RHOU, TRIM11, MIR5583-2,
MIR5583-1, ZNF397, PCDHA10, ZSCAN30, INO80C, ZNF271P, ZNF24, ZNF396, GAREM1, CHIAP2, CCSAP, NDFIP2, LBR, CELF4, RBM26, SPRY2, SLITRK1, MIR302F, LAMC2, LAMC1, C18ORF21, DTNA, MIR3975, ASXL3, WBP11P1,
GUCY1B2, MEP1B, LRBA, RNU6-69P, FHOD3, DACH1, CTAGE11P, MIR4318, EVPLL, SLITRK6, LINC00333, KIAA1328, RNF138, RNF125, SLC39A6, ELP2, MAPRE2, SPECC1L, LINC00381, CTDSPL, LOC613037, CORO1A, GALNT1, KLHL1, GPR180,
TTR, TRAPPC8, B4GALT6, DSG2, SLC25A52, LOC100652770, DSG1, MIR187, LINC00347, OCM2, MOCOS, BEND3P3, COIL, COL4A5, BOC, BOK, TLCD3B, FIMP1, ALDOA, DOC2A, HIRIP3, INO80E, TAOK2, TMEM219, APBA1,
LOC100862671, ACOD1, BTF3P11, DCT, TGDS, DSC1, NMNAT2, UCHL3, OBI1-AS1, LMO7DN, DSC2, LINC00351, SOX21, PSG9, TBC1D4, PCDHA8, PCDHA9, PCDHA2, PCDHA3, PCDHA1, PCDHA6, PCDHA7, PCDHA4, PCDHA5, DSG3,
STX4, LOC730183, OBSCN, FBXL3, CLN5, MYCBP2-AS1, AKAP1, CYB5R5, MRPL37, CDCP2, DSC3, GPR39, LMO7, EGLN1, CTF1, FBXL19-AS1, MIR4519, BCL7C, MIR762, FBXL19, ORAI3, SLC35D1, GDPD3, MAPK3, YPEL3,
SCPEP1, TBX6, PPP4C, CDIPTOSP, CDIPT, PAGR1, MVP, SEZ6L2, ASPHD1, KCTD13, RNF126P1, ALG6, DLEU2L, ITGB3BP, IL12RB2, PGM1, SERBP1, IL23R, ZAN, FOXD3, LINC00466, HSD3B7, STX1B, SETD1A, EXOC8,
SPRTN, SMG1P5, DSG4, PSG2, C1orf141, PLPP3, TSNAX, PRKAA2, KCTD12, PIN1P1, TCEANC2, PRG1, CD177, KLHL14, SLC44A1, MZT1, MIR186, ZRANB2, SHLD2P3, ZRANB2-AS1, BORA, DIS3, SNORA30, FBRS, SRCAP,
PGBD5, C8B, INSL5, DYNLT5, MIR5095, MIER1, DNAI4, MIR4742, CNIH3, SSBP3, ZNF629, PHKG2, RNF40, CFAP119, RPE65, DEPDC1, CD2BP2, SNRPD2P2, GREM2, TACSTD2, OMA1, HLA-DRB5, ANKRD13C-DT, LRRC40, LRRC7,
MIR3117, MIR4422, TTC13, ARV1, MIR1182, FAM89A, FSAF1, GNPAT, LOC149373, PSG11, LINC00582, FYB2, LINC00433, TP53BP2, FBXO28, TTC4, C8A, PIBF1, FAM151A, MBL2, DISC2, MIR924HG, CAPN9, MIR4794, WDR26,
CNIH4, MIR320B2, AGT, MAP10, NTPCR, ANKRD13C, DNAJC6, SIPA1L2, HLA-DRB1, LOC284344, MIR1262, DIRAS3, ZNF785, ZNF764, ZNF688, ZNF689, COG2, WLS, NFIA, MIR3671, MIR101-1, KLF12, HSD52, MYSM1, AK4,
ANGPTL3, PSG4, ATG4C, RAVER2, JUN, CTH, TM2D1, JUN-DT, EFCAB7, NEGR1-IT1, LOC100507634, GALNT2, TRIM67, USP24, DEGS1, CAPN8, LINC00353, HLA-DRB6, NVL, MROH7, MROH7-TTC4, SGIP1, DAB1, C1orf198, CACHD1,
SRSF11, GADD45A, GNG12, PTGER3, FPGT, ERICH3, LHX8, TBC1D10B, GNG12-AS1, PDE4B, PARS2, SLITRK5, MIR4500, MAP3K21, MIR4500HG, DOCK7, USP1, L1TD1, LEPROT, BSND, TMEM61, MIR4426, PCSK9, KANK4, DCTPP1,
SEPHS2, EPHX1, RPRD1A, MIR4711, CYP2J2, HOOK1, C1orf87, CAPN2, MIR4427, KCNK1, CCDC178, LINC00602, LINC00473, ROR1, RPS6KA2-IT1, MIR1913, TBXT, C6orf118, PDE10A, SEPTIN1, MYL11, ZNF771, ZNF747, ZNF768, DKK1,
PRKG1-AS1, PSG5, AFDN-DT, GPC6-AS2, TTC22, MIR1537, OPRM1, KLF5, TMEM242, PRR18, SFT2D1, RPS7P5, MPC1, LOC100289495, MIR3939, MIR3123, RNASET2, PCNX2, CEP43, ZRANB2-DT, DACT2, THBS2, SLC35F3, PRR14, LINC01558,
CCR6, ZP4, LOC100130331, ERO1B, NID1, GPR137B, MIR4518, ZNF48, ITGAL, GPR31, IPCEF1, MIR155, LINC00515, MIR155HG, LGALS8-AS1, ATP5PF, JAM2, GABPA, SCAF8, KRTAP19-2, KRTAP19-3, KRTAP19-1, KRTAP19-4, KRTAP19-5, KRTAP13-4,
KRTAP13-3, KRTAP15-1, KANSL1, LINC01548, PAXBP1-AS1, EPCIP, CFAP298, EPCIP-AS1, GRIK1-AS1, LINC00158, LINC00559, GGPS1, B3GALNT2, TBCE, MIR4671, KRTAP13-1, MIR4327, KRTAP13-2, KRTAP27-1, KRTAP23-1, KRTAP26-1, TLR5, CCDC185, KRTAP24-1, KRTAP25-1,
LINC00307, CLDN8, SUSD4, CLDN20, TFB1M, GNG4, TCP10L, DHCR24, LINC01139, LOC400927, UBE2U, SMOC2, GTF2H5, MYCT1, VIP, LINC00242, C6orf120, DYNLT2, PHF10, LINC00574, ERMARD, WDR27, TBP, PDCD2, PSMB1,
HEATR1, LYST, CNKSR3, ZBTB2, ZBTB18, APP, DESI2, LINC00310, LOC339622, KRTAP20-4, KRTAP6-3, KRTAP20-1, KRTAP22-1, KRTAP22-2, KRTAP6-2, KRTAP6-1, KRTAP21-3, KRTAP11-1, KRTAP21-2, KRTAP21-1, KRTAP20-3, KRTAP19-7, KRTAP20-2, KRTAP19-6, LINC00160,
KRTAP19-8, KRTAP8-1, OLIG2, KRTAP7-1, OLIG1, DONSON, LINC01426, SYNJ1, PAXBP1, CLIC6, DCPH1, TCP10L2, LOC154449, MIR4644, DLL1, SERAC1, IL10RB-DT, CLDN17, IFNAR2, LINC01347, MRAP, ADSS2, GPC5-AS1, SOD2, CHRM3,
ACTN2, LINC00159, MIS18A, SOD1, FBXO5, MTRF1L, RGS17, WTAP, ANK2, MTR, DYNLT1, NOX3, TTLL2, MAP1LC3C, UNC93A, IFNGR2, SCAF4, AKAP12, RUNX1-IT1, SMIM11, KCNE2, MIR3692, LGALS8, SLC5A3, LINC00649,
TAGAP, RSPH3, MRPS6, SYNJ2-IT1, MRPL18, TCP1, SNORA29, SNORA20, CRYZL1, ACAT2, LOC100129518, EDARADD, FAM120B, RCAN1, TULP4, GART, SON, LINC00161, MIR622, RMND1, ASF1A, LINC00113, GRIK1-AS2, TCP10L3, MCM9,
ADAMTS1, LINC00317, JAK1, ADAMTS5, MIR4759, SNX9, MIR548B, EVA1C, SNORA80A, URB1-DT, URB1, EXO1, LOC606724, SLX1A-SULT1A3, SLX1A, SLX1B, LOC388242, BOLA2, LOC613038, SULT1A4, SULT1A3, BOLA2B, SLX1B-SULT1A4, LINC00320, COA6,
LINC00308, ATP5PO, DNMT3L, ICOSLG, IFNAR1, LINC00323, DSCAM-IT1, DSCAM-AS1, MIR4466, MIR4760, OSTCP1, SYNE1, MIR4753, TYW3, CFAP410, PFKL, AIRE, HEMK2, LINC02901, SPMIP3, KCNE1, TNNI3K, FPGT-TNNI3K, TMEM50B, MRPL39,
MIR3918, CATSPERE, MIR4677, FNDC1, MAS1, MIR802, SLC22A2, LPAL2, PNLDC1, AIRN, IGF2R, LOC729603, SYNJ2, SLC22A1, SLC22A3, DNAJC28, TARBP1, PLAC4, MIR3197, LINC00189, BACH1, BACE2, MX2, MX1, LINC00314,
FAM3B, GRIK1, CYYR1, PLD5, RIPK4, PLG, USP16, CCT8, MAP3K7CL, LTN1, LOC285762, RWDD2B, CCDC170, TIAM2, TMPRSS15, SMG1P2, LINC00479, LINC00111, LINC00112, CHML, OPN3, DYRK1A, LINC01354, ARID1B, ARID4B,
SYTL5, KRTAP10-3, KRTAP10-2, KRTAP10-1, TSPEAR-AS2, KRTAP10-5, KRTAP10-4, WDR64, RGS7, DKFZp451B082, PACRG-AS1, CAHM, LINC03147, KRTAP10-7, HNRNPU, COX20, ITSN1, LOC339529, LEPR, DRC8, PRDM15, VPS26C, DSCR9, LINC00410, PRKN,
LOC100287632, CBS, EZR, U2AF1, MTHFD1L, SYTL3, WDR4, RIPPLY3, PIGP, ZNF295-AS1, ZBTB21, TRPM2, RRP1, LOC284837, CSTB, PDXK, C21orf91, LRRC3, LRRC3-DT, TFF3, PCP4, ABCG1, GJA1, SSR4P1, DIP2A-IT1,
CRYZ, KRTAP10-8, KRTAP12-1, KRTAP12-2, KRTAP12-3, KRTAP12-4, KRTAP10-9, KRTAP10-11, KRTAP10-12, FAM184A, PKNOX1, KRTAP10-6, PICSAR, LINC00163, UBE2G2, SUMO3, C21orf91-OT1, PTTG1IP, PWP2, GATD3, KCNJ6, CBR1, SETD4, LINC01132, IRF2BP2,
LINC00184, TP53TG3D, QKI, CRYAA, BRD7P3, MAP3K4, RRP1B, NDUFV3, SDCCAG8, AGPAT4-IT1, MIRLET7C, MIR99A, CHODL, TMEM200A, UMODL1-AS1, PDE9A, FRMD1, HGC6.3, TFF2, SIM2, AGPAT4, CHAF1B, IGSF5, DSCAM, LINC00319,
SNX6, TIAM1, TMEM181, CIMAP2, RUNX1, LINC01547, SLX9, ITGB2, ITGB2-AS1, IL10RB, LINC00379, ADARB1, C2CD2, AFDN, MAN1A1, HLCS, L3MBTL3, SERINC1, HSF2, TMEM244, CLVS2, TRG-AS1, TAAR3P, TAAR1, TAAR2,
TRAPPC10, AGPAT3, KIF25, RSPH1, TFF1, TMPRSS3, SAMD3, C21orf58, UBASH3A, PCNT, LINC01549, B3GALT5, LINC00313, ZNF285, MORC3, YBEY, TBC1D32, CLDN14, KRTAP10-10, MIR18A, MIR92A1, MIR17, MIR20A, MIR19A, MIR17HG,
MIR19B1, FABP7, SMPDL3A, ETS2, TRDN, LOC100129027, CBR3, C6orf58, CEP85L, COL18A1-AS2, MIR125B2, NEGR1, COL18A1-AS1, TAAR5, POFUT2, LOC642852, BMPR2, SLC37A1, CXADR, KCNJ15, ARHGAP18, SH3BGR, LCA5L, BTG3, MCM3AP-AS1,
LSS, MCM3AP, D21S2088E, LINC00114, DSCR10, KIAA0408, MTCL3, SPATC1L, FTCD, DSCR4, PLN, GPC5, AKAP7, SMLR1, THEMIS, SNORA33, SNORD101, SNORD100, RPS12, SLC18B1, VNN2, VNN3P, STX7, TAAR6, TAAR8,
VNN1, TAAR9, PSMG1, COL6A1, LRRC37A2, GET1, BRWD1-AS1, DOP1B, ARG1, SYAP1, RNF217-AS1, RFPL4B, DSCR8, AKT3, EPB41L2, PKIB, RPS6KA2, KRT17P5, PCBP3, TTC3, NSF, LAMA2, LINC01013, RNF146, ECHDC1,
BRWD1, C6, HDDC2, RSPO3, CCN2, CENPW, HMGN1, UGT2B28, B3GALT5-AS1, CTAGE9, MED23, OR2A4, ENPP3, RNF217, FAM229B, CCN6, TUBE1, LAMA4, TCF21, LINC01312, PTPRK, MIR99AHG, ROCK1

Low copy number (421):
LCN2, ZC3HC1, LOC100131257, TBX20, CPA4, XRN1, MRPL33, RBKS, MIR2276, ATXN10, NEFH, MACROD2-AS1, TMEM255B, CAMKMT, SLC23A2, EML4, HLA-DQB2, C11orf71, RBM7, PAX7, ASAH2, RHD, EGFEM1P, LHFPL3, MIR5692A1,
LINC01012, MYO9A, GCNT2, TOGARAM2, STMN4, GPRC5A, MSRA, SPATA13, ZNF639, GNB4, MFN1, KCNMB3, PLA2G4F, PPP1R2, MAGEF1, ETV6, SENP5, LINC01014, ZMAT3, TNK2, FLJ46066, MCCC1, B3GNT5, LAMP3, SNHG33,
ATP11B, USP13, NDUFB5, MRPL47, FSTL5, DVL3, ABCF3, HTR3D, ABCC5-AS1, EIF2B5, HTR3E, UBXN7, RNF168, SMCO1, NRROS, WDR53, CEP19, PIGX, FBXO45, CAMK2N2, EIF4G1, PSMD2, SNORD66, CHRD, THPO,
CLCN2, POLR2H, FAM131A, EPHB3, SLC51A, EHHADH-AS1, C3orf70, KIR2DL4, MIR4797, DLG1-AS1, TTC14, TFRC, KCNMB2, ACTL6A, PCYT1A, TM4SF19-DYNLT2B, TM4SF19, DYNLT2B, ALG3, MIR1224, VWA5B2, ABCC5, PARL, MAP6D1, HTR3C,
SOX2, OPA1-AS1, OPA1, ZDHHC19, EHHADH, ATP13A5, MGC2889, PLAAT1, PAK2, HRG, CCDC39, DCUN1D1, CNTN6, CRYGS, FETUB, AHSG, TBCCD1, LOC253573, MCF2L2, AKIRIN1, AP2M1, KLHL24, TMEM207, ATP13A3, GP5,
ATP13A3-DT, HES1, LINC00887, LSG1, FAM43A, LOC647323, DPPA2P3, ECE2, LINC00885, GMNC, SNAR-I, ADIPOQ-AS1, ADIPOQ, SNORA81, SNORA4, SNORA63, SNORD2, MIR1248, RFC4, EIF4A2, NMRAL2P, IGF2BP2-AS1, MELTF-AS1, MELTF, LINC01341,
SST, RTP2, LOC100131635, MIR944, CLDN1, CLDN16, CLPX, CILP, LRRC15, CPN2, SENP2, VPS8, RTP4, RPL39L, PDCD7, VN1R5, MIR3916, LINC02897, ZNF669, DNAJC19, DNAJB11, NTAQ1, TRA2B, LINC00578, AHCTF1,
ERG, TPRG1-AS2, BCL6, ZNF496, GCSAML-AS1, OR2C3, OR2W5, OR2B11, KBTBD13, UBAP1L, SPG21, ANKDD1A, SLC51B, RASL12, KIR2DS4, LPP-AS2, FLJ42393, LOC100507391, LRMDA, OR2T29, OSTN, RTP1, MASP1, PPIB, SNX22,
ZNF695, ZNF670, ZNF124, FXR1, TMEM236, PEX5L, IGF2BP2, ATAD2, NLRP3, OR2AK2, OR2W3, OR2L8, OR2T8, OR2M1P, SCCPDH, MIR511, PIF1, PLEKHO2, CCDC50, PYDC2, OR13G1, OR6F1, OR2G3, GCSAML, OR2G2,
MTFMT, P3H2, TMEM41A, OR2M5, LOC255654, KNG1, ZNF670-ZNF695, CIAO2A, SNX1, ULK4, YEATS2, EPHA6, OR14A16, OR11L1, OR2L2, OR2L1P, OR2L5, RBPMS2, MIR1272, OR1C1, UTS2B, SOX2-OT, ACAP2, MORC1, USP3,
BDH1, TFB2M, CNST, KLHL6, MRC1, RPL35A, DRC9, LMLN, ANKRD18DP, OR2G6, ETV5, PCLAF, OR2L3, TRIM58, OAZ2, TMEM44-AS1, C2CD4A, FYTTD1, DGKG, DAPK2, FBXL22, USP3-AS1, MIR922, HHLA2, OR14I1,
C2CD4B, OR2T1, CIP2A, LYPD8, GRID2, OR2T33, OR2T12, OR2M3, OR2M2, OR2M4, APH1B, LACTB, TMEM44, MIR628, PIGB, LOC220729, MB21D2, IFT57, VPS13C, LRCH3, FH, OR2T6, OR14C36, OR2M7, CD47,
CSNK1G1, TRIP4, PGBD2, TPRG1, XXYLT1, RAB8B, CA12, RPS27L, TPM1, PIERCE2, RSL24D1, RAB27A, PYGO1, MYH15, RUBCN, PRTG, NCK2, KMO, OR2T4, MGC15885, MIR190A, ALK, CCPG1, DNAAF4, ZNF267,
GUCA1C, MIR4756, POLR2M, FOXB1, DNAAF4-CCPG1, NF1P2, LRP1B, ZNF672, ZNF692, SLC15A5, ATP13A4, GCNT3, LINC01194, ZNF280D, RFX7, LOC390705, TIPE3, HSP90AB4P, MIR4713, AP4E1, DCAF13P3, LEO1, USP50, MIR3124, ONECUT1,
FAM81A, LINC00926, PIK3CA, BNIP2, AQP9, MAP3K13, MIR1266, NSMCE3, ARPP19, BCL2L10, LOC100289656, TMOD2, WHAMMP2, USP8, SPPL2A, TRPM7, SLTM, GTF2A2, MACROD2, MNS1, LOC145783, LIPH, MINDY2, TMOD3, GABPB1-IT1,
HDC, MUC20, GNB5, LYSMD2, SCG3, DMXL2, GLDN, LINC00290, SH3BP5L, ATOSA, TEX9, XTBD1, TLN2, MVB12B, MIR2116, CCNB2, SLC24A5, CTXN2, MYEF2, NEDD4, MAPK6, OR2T34, GABPB1-AS1, MIR4712, KIR3DL1,
EID1, APOD, SLC27A2, MIR3661, UBE2B, TCF7, SKP1, ADAM10, LMX1B, LDHAL6B, RNF111, DUT, MYO5C, JADE2, FGF7, MIR4767, DTWD1, CEP152, ZNF609, ANXA2, CDKL3
